Lambert-Eaton myasthenic syndrome
Mus musculus, Alliance of Genome Resources disease annotations

A neuromuscular junction disease that is characterized by an abnormality of acetylcholine (ACh) release at the neuromuscular junction which results from an autoimmune attack against voltage-gated calcium channels (VGCC) on the presynaptic motor nerve terminal.

Identifier: DOID:0050214
Synonyms: Eaton-Lambert Myasthenic-Myopathic Syndrome; Eaton-Lambert syndrome; LEMS; myasthenic-myopathic syndrome of Eaton Lambert
Parent terms: is a autoimmune disease of musculoskeletal system; is a autoimmune disease of peripheral nervous system; is a neuromuscular junction disease; is a Nervous System Paraneoplastic Syndromes
Evidence codes: IEA electronic annotation; TAS traceable author statement

Associated genes (3):
- Cacna1a (calcium channel, voltage-dependent, P/Q type, alpha 1A subunit): implicated, TAS (Cacna1a<tg-rol>) PMID:18653245
- Cacna1b (calcium channel, voltage-dependent, N type, alpha 1B subunit): implicated via orthology, IEA based on CACNA1B (Hsa)
- Chrm1 (cholinergic receptor, muscarinic 1, CNS): implicated via orthology, IEA based on CHRM1 (Hsa)
